renal tubular secretion
Drosophila melanogaster, Gene Ontology annotations

The elimination of substances from peritubular capillaries (or surrounding hemolymph in invertebrates) into the renal tubules to be incorporated subsequently into the urine. Substances that are secreted include organic anions, ammonia, potassium and drugs.

Identifier: GO:0097254
Parent terms: is a renal system process; is a excretion
Child terms with annotated genes: renal zinc excretion (1)
Aspect: biological process
Evidence codes: IEA electronic annotation; IEP expression pattern; IMP mutant phenotype

Genes annotated directly (9):
- MRP (Multidrug-Resistance like Protein 1): involved in, IEP PMID:19545574
- Oatp58Db (Organic anion transporting polypeptide 58Db): involved in, IMP PMID:15347816
- Mdr50 (Multi drug resistance 50): involved in, IEP PMID:19545574; IEA
- Mdr49 (Multi drug resistance 49): involved in, IEP PMID:19545574; IEA
- Oatp58Dc (Organic anion transporting polypeptide 58Dc): involved in, IEP PMID:19545574
- Mdr65 (Multi drug resistance 65): involved in, IEP PMID:19545574; IEA
- CG10226 (uncharacterized protein): involved in, IEP PMID:19545574
- CG30344 (uncharacterized protein): involved in, IEP PMID:19545574
- CG8028 (uncharacterized protein): involved in, IEP PMID:19545574

Further genes annotated to more specific terms (1):
- ZnT63C (Zinc transporter 63C)
